Gene list: PIP2(18:1(9Z)/18:3(6Z,9Z,12Z))
Species: Homo sapiens
Database: Harmonizome dataset HMDB Metabolites of Enzymes
Link: http://www.hmdb.ca/metabolites/HMDB10091
Set type: metabolite
Association: protein-metabolite associations by manual literature curation
Measurement: association by literature curation

Genes (80):
- PIP4P2 (phosphatidylinositol-4,5-bisphosphate 4-phosphatase 2)
- PLCD1 (phospholipase C delta 1)
- ATP8A2 (ATPase phospholipid transporting 8A2)
- PIGZ (phosphatidylinositol glycan anchor biosynthesis class Z (Gwada blood group))
- PIP4P1 (phosphatidylinositol-4,5-bisphosphate 4-phosphatase 1)
- PLCE1 (phospholipase C epsilon 1)
- PITPNB (phosphatidylinositol transfer protein beta)
- PLCXD3 (phosphatidylinositol specific phospholipase C X domain containing 3)
- ATP10D (ATPase phospholipid transporting 10D (putative))
- PIGS (phosphatidylinositol glycan anchor biosynthesis class S)
- PLCG1 (phospholipase C gamma 1)
- ATP9A (ATPase phospholipid transporting 9A)
- PITPNM1 (phosphatidylinositol transfer protein membrane associated 1)
- INPPL1 (inositol polyphosphate phosphatase like 1)
- PIGQ (phosphatidylinositol glycan anchor biosynthesis class Q)
- PLCB2 (phospholipase C beta 2)
- PISD (phosphatidylserine decarboxylase)
- PREX1 (phosphatidylinositol-3,4,5-trisphosphate dependent Rac exchange factor 1)
- ACAP1 (ArfGAP with coiled-coil, ankyrin repeat and PH domains 1)
- PIGV (phosphatidylinositol glycan anchor biosynthesis class V)
- PLCZ1 (phospholipase C zeta 1)
- PIGB (phosphatidylinositol glycan anchor biosynthesis class B)
- PTDSS1 (phosphatidylserine synthase 1)
- PLCG2 (phospholipase C gamma 2)
- PIGO (phosphatidylinositol glycan anchor biosynthesis class O)
- PLCXD1 (phosphatidylinositol specific phospholipase C X domain containing 1)
- PTDSS2 (phosphatidylserine synthase 2)
- PIGY (phosphatidylinositol glycan anchor biosynthesis class Y)
- PIGM (phosphatidylinositol glycan anchor biosynthesis class M)
- ATP8B2 (ATPase phospholipid transporting 8B2)
- PIK3CB (phosphatidylinositol-4,5-bisphosphate 3-kinase catalytic subunit beta)
- ATP10B (ATPase phospholipid transporting 10B (putative))
- PTEN (phosphatase and tensin homolog)
- PIGG (phosphatidylinositol glycan anchor biosynthesis class G (EMM blood group))
- PLCXD2 (phosphatidylinositol specific phospholipase C X domain containing 2)
- PIGA (phosphatidylinositol glycan anchor biosynthesis class A)
- PLTP (phospholipid transfer protein)
- PLCD4 (phospholipase C delta 4)
- ATP8A1 (ATPase phospholipid transporting 8A1)
- ATP11C (ATPase phospholipid transporting 11C (ATP11C blood group))
- PITPNA (phosphatidylinositol transfer protein alpha)
- PIGN (phosphatidylinositol glycan anchor biosynthesis class N)
- PIK3C3 (phosphatidylinositol 3-kinase catalytic subunit type 3)
- ATP11B (ATPase phospholipid transporting 11B (putative))
- ATP10A (ATPase phospholipid transporting 10A (putative))
- TPTE2 (transmembrane phosphoinositide 3-phosphatase and tensin homolog 2)
- PLSCR1 (phospholipid scramblase 1)
- ASAP1 (ArfGAP with SH3 domain, ankyrin repeat and PH domain 1)
- ATP8B4 (ATPase phospholipid transporting 8B4 (putative))
- PIGL (phosphatidylinositol glycan anchor biosynthesis class L)
- PIK3CA (phosphatidylinositol-4,5-bisphosphate 3-kinase catalytic subunit alpha)
- PLCB1 (phospholipase C beta 1)
- PITPNC1 (phosphatidylinositol transfer protein cytoplasmic 1)
- ATP8B1 (ATPase phospholipid transporting 8B1)
- PLSCR3 (phospholipid scramblase 3)
- PIGF (phosphatidylinositol glycan anchor biosynthesis class F)
- PIGH (phosphatidylinositol glycan anchor biosynthesis class H)
- PLA1A (phospholipase A1 member A)
- PIK3CD (phosphatidylinositol-4,5-bisphosphate 3-kinase catalytic subunit delta)
- PITPNM2 (phosphatidylinositol transfer protein membrane associated 2)
- PLCB4 (phospholipase C beta 4)
- PIGU (phosphatidylinositol glycan anchor biosynthesis class U)
- PLSCR4 (phospholipid scramblase 4)
- PLCB3 (phospholipase C beta 3)
- PIGX (phosphatidylinositol glycan anchor biosynthesis class X)
- CAVIN2 (caveolae associated protein 2)
- PIGW (phosphatidylinositol glycan anchor biosynthesis class W)
- INPP5D (inositol polyphosphate-5-phosphatase D)
- PLCH2 (phospholipase C eta 2)
- PLEKHA8 (pleckstrin homology domain containing A8)
- PITPNM3 (PITPNM family member 3)
- PIGC (phosphatidylinositol glycan anchor biosynthesis class C)
- ATP11A (ATPase phospholipid transporting 11A)
- PLCD3 (phospholipase C delta 3)
- PLSCR5 (phospholipid scramblase family member 5)
- PIK3CG (phosphatidylinositol-4,5-bisphosphate 3-kinase catalytic subunit gamma)
- ATP8B3 (ATPase phospholipid transporting 8B3)
- PIGT (phosphatidylinositol glycan anchor biosynthesis class T)
- PLCH1 (phospholipase C eta 1)
- PLSCR2 (phospholipid scramblase 2)
